# DOT1L (DOT1 like histone lysine methyltransferase)

Organism: Homo sapiens
Source: ChEA3 tissue library, muscle
Content: genes co-expressed with the factor in samples of this tissue

Co-expressed genes (300):
TMC6, KIF1A, CASKIN1, DHRS13, PFKP, RAI1, RNF44, ARID1A, RAP1GAP, PRKCZ, KCNH2, SDK2, KCNJ4, SLC12A7, B4GALNT3, KDM4B, PRRC2B, INHA, ZFPM1, DIPK1B, PRRC2A, HCFC1, RHOT2, SYNGR3, TTBK1,
PAK4, LLGL2, ARHGAP45, REXO1, SMG5, KMT2B, ATP1A3, PPP6R1, TRIM28, MARK2, CBARP, RAB6B, TLE6, BCAR1, GTPBP1, KCNN1, HK1, SREBF2, TSPAN9, PTH1R, RCOR2, SYN1, PPP1R13L, RBPMS2, LAMA5,
MMP15, TSEN54, POM121C, DDR1, CTD-2587H24.4, KDM6B, GATA4, SOX12, GPR3, MYBPC3, NDRG4, PITPNM1, NAA40, POM121, ELFN1, TPRN, MGAT3, KCNC3, SLC4A3, FAM131C, ISYNA1, STRN4, ADCY6, CADM4, ATP11A,
ENO2, ABCG4, CELSR1, ADGRL1, CACNA1B, DHX34, TRMU, AJM1, TMEM259, RBM10, NCKIPSD, SYNDIG1, DEGS2, KCNK13, PLXNA2, NECTIN1, GBA2, EMILIN2, BCAM, SMARCA4, ATP1A1, TLNRD1, OGDHL, NPTXR, BRSK1,
LARP1, DCHS1, TEAD3, ATG4B, AKAP8L, MEGF8, TBX10, OBSL1, CCDC85C, LRFN1, DNAAF3, ATXN2L, ST6GAL1, DHX30, SLC26A11, CABIN1, KISS1R, JUP, C11orf21, PDXP, CRIP2, EXTL3, TANC1, COQ8B, SEPTIN5,
SAMD1, EDC4, ASXL1, ERBB2, ZNRF3, BCL9, INPP5E, SLC5A6, CACFD1, EPOP, MGRN1, MAPK8IP3, RP11-5P18.10, WDR6, NELFA, GPI, TSPAN32, CRAMP1, EPHB3, RHOBTB2, KCNQ1, TTC39A, MIDN, EZR, HK2,
CPSF1, AL034550.1, ZNF48, FAM222A, MPP2, HAGHL, MTA1, IGF1R, MIGA2, TET3, CLCN6, DMWD, NRTN, SAMD10, UBE2O, LMTK1, GSE1, PPP2R1A, BAG6, ZNF467, KDM5C, PI4KAP2, SPSB4, HCN4, TMEM200C,
PTOV1, CPVL, ARVCF, AKIRIN1, AP3D1, CTNND2, CSK, SCAF1, RIMKLA, CHKA, ILF3, BMP7, ABCA2, DPYSL4, KLHL25, LLPAC-136A2.1, MLLT1, PPP1R13B, PI4KA, MRTFA, INPP5J, SAFB, CHERP, KRABD3, PTDSS2,
CHMP4C, CCDC8, TSC22D4, SPINDOC, ATP13A1, HK2P1, ADGRB2, DNM2, ZCCHC3, RAVER1, CAMSAP3, PNOC, NLGN3, CRACR2B, KLHDC8B, PCDH7, BRD4, TOP3B, ARHGAP39, SHC2, MGAT5, ZMYM3, ZNF512B, STX3, GCK,
JPH3, SLC45A2, PACS1, PPP1R26, NALF2, TNNI3, PCP2, GGA2, CGNL1, CDC42BPG, PIAS4, SMG7, EPOR, CIB2, BSG, SLC30A3, AP2A2, GABBR1, C1orf226, DDX51, UPF1, SYNGAP1, TMEM63B, APOE, SUPT5H,
CAPN15, ZMIZ2, ZMIZ1, MNMIP1, LRCH4, CCNJL, CYFIP2, BAZ2A, PRDM11, STK35, LONP1, PPP5C, HNRNPL, TNRC18, NISCH, VANGL2, PATZ1, HAND2, BSN, ZNF444, SCAP, SHROOM2, SPPL2B, DAZAP1, PPFIA3,
RASSF7, SLC19A1, PAQR6, DVL3, COL18A1, UPP1, PRDM16, SCARB1, SLC27A4, NINL, MBD1, IGF2BP1, MATCAP1, RARA, LRWD1, TNPO2, CASKIN2, GNAS, HACL2, SNRNP200, SF3A2, ARHGEF16, LRRC73, LRRC4B, PHF21B
